Organism: Xenopus laevis
Source: Gene Ontology annotations
Aspect: molecular function
Evidence codes: IEA electronic annotation; ISS sequence or structural similarity

Genes annotated directly (2):
- ykt6.L (YKT6 v-SNARE homolog L homeolog): enables, ISS
- zdhhc15.L (zinc finger DHHC-type containing 15 L homeolog): enables, IEA; ISS

Genes annotated directly: enables, IEA (28):
- dnz1.L (DNZDHHC/NEW1 zinc finger protein 11 L homeolog)
- zdhhc1.S (zinc finger DHHC-type containing 1 S homeolog)
- zdhhc12.L (zinc finger DHHC-type containing 12 L homeolog)
- zdhhc13.L (zinc finger DHHC-type containing 13 L homeolog)
- zdhhc14.S (zinc finger DHHC-type containing 14 S homeolog)
- zdhhc16.S (zinc finger, DHHC-type containing 16 S homeolog)
- zdhhc17.L (zinc finger DHHC-type containing 17 L homeolog)
- zdhhc17.S (zinc finger DHHC-type containing 17 S homeolog)
- zdhhc2.L (zinc finger DHHC-type containing 2 L homeolog)
- zdhhc2.S (zinc finger DHHC-type containing 2 S homeolog)
- zdhhc20.L (zinc finger, DHHC-type containing 2 L homeolog)
- zdhhc20.S (zinc finger, DHHC-type containing 2 S homeolog)
- zdhhc21.L (zinc finger DHHC-type containing 21 L homeolog)
- zdhhc21.S (zinc finger DHHC-type containing 21 S homeolog)
- zdhhc23.L (zinc finger, DHHC-type containing 23 L homeolog)
- zdhhc24.L (zinc finger, DHHC-type containing 24 L homeolog)
- zdhhc3.L (zinc finger DHHC-type containing 3 L homeolog)
- zdhhc3.S (zinc finger DHHC-type containing 3 S homeolog)
- zdhhc4.L (zinc finger DHHC-type containing 4 L homeolog)
- zdhhc5.L (zinc finger, DHHC-type containing 5 L homeolog)
- zdhhc6.L (zinc finger DHHC-type containing 6 L homeolog)
- zdhhc6.S (zinc finger DHHC-type containing 6 S homeolog)
- zdhhc7.L (zinc finger DHHC-type containing 7 L homeolog)
- zdhhc7.S (zinc finger DHHC-type containing 7 S homeolog)
- zdhhc8.L (zinc finger DHHC-type containing 8 L homeolog)
- zdhhc8.S (zinc finger DHHC-type containing 8 S homeolog)
- zdhhc9.L (zinc finger DHHC-type containing 9 L homeolog)
- zdhhc9.S (zinc finger DHHC-type containing 9 S homeolog)

GO term: protein-cysteine S-palmitoyltransferase activity
Catalysis of the transfer of a palmitoyl (systematic name, hexadecanoyl) group to a sulfur atom on the cysteine of a protein molecule, in the reaction hexadecanoyl-CoA + L-cysteinyl-[protein] = CoA + S-hexadecanoyl-L-cysteinyl-[protein].
Identifier: GO:0019706
Parent terms: is a palmitoyltransferase activity; is a protein-cysteine S-acyltransferase activity
